# Autoimmune thyroiditis

Organism: Homo sapiens
Source: DisGeNET, curated associations
Class: Disease or Syndrome

Associated genes (4):
- TG (thyroglobulin): score 0.40; CTD; 1 papers
- TSHR (thyroid stimulating hormone receptor): score 0.33; CTD; 1 papers
- FCRL3 (Fc receptor like 3): score 0.31; CTD; 1 papers
- ZFAT (zinc finger and AT-hook domain containing): score 0.30; CTD; 0 papers

UMLS: C0920350
